Kinase: STLK3
Species: Homo sapiens
Database: KEA3, The Kinase Library library
Content: substrates predicted from peptide-array kinase motifs

Predicted substrates (811):
AATF, ABCA1, ABCF2, ABI1, ABL1, ABL2, ABLIM1, ABR, ABTB2, ACIN1, ACOT12, ACTA1, ACTB, ACTC1, ACTG1, ACTN1, ACTN2, ACTN3, ACTN4, ACVR1, ACVR1B, ADCY2, ADRB2, AFAP1L1, AFDN,
AFF1, AGFG1, AGL, AGO2, AHNAK, AHR, AIP, AKNA, ALDOA, AMER1, AMOT, ANXA1, ANXA2, ANXA5, ANXA6, AP2B1, APLP2, APP, AREL1, ARFGEF1, ARFGEF2, ARHGAP17, ARHGAP21, ARHGAP32, ARHGAP45,
ARHGEF26, ARID2, ARMCX3, ARVCF, ATG4B, ATG5, ATM, ATP2B4, ATP5PD, ATRX, ATXN2, ATXN3, BAG3, BAIAP2, BAIAP2L1, BANK1, BASP1, BAX, BAZ1B, BCAR3, BCL9, BICRA, BIN1, BIVM-ERCC5, BLM,
BLVRA, BNIP3L, BORA, BRAF, BRD8, BUB1B, C2CD5, CACNA1S, CALCOCO2, CAMK2B, CAMK2G, CAMSAP1, CAMSAP2, CANT1, CAPN1, CAPRIN1, CASKIN2, CASS4, CAV1, CAVIN2, CBX3, CCDC6, CCDC85C, CCDC88A, CCKBR,
CCM2, CCM2L, CCNF, CCNY, CCNYL1, CCT3, CCT6A, CD226, CD40, CD5, CD7, CD84, CD99, CD99L2, CDC25B, CDC42EP1, CDC45, CDC50A, CDCA3, CDK1, CDK11A, CDK13, CDK16, CDK17, CDK5,
CDR2, CDR2L, CENPC, CEP104, CEP170, CEP72, CEP83, CEP97, CFL1, CHAF1B, CHD4, CHD6, CHRM2, CISD1, CLASP1, CLCN2, CLINT1, CLK1, CLK4, CLMP, CNOT12, COBLL1, COIL, COL6A5, COPS5,
CPD, CRIM1, CRIP1, CRIP2, CSMD3, CTNNB1, CTNND1, CTTN, CXCR4, CYP2E1, CYTH2, DAP3, DAPK3, DARS1, DBNL, DCBLD1, DCBLD2, DCDC2, DCK, DCLRE1C, DCP1A, DDX24, DDX39A, DDX39B, DDX50,
DENND1A, DENND1B, DHRS11, DHX29, DIDO1, DIP2B, DLGAP5, DMD, DNM2, DNMBP, DNMT1, DNTTIP2, DOCK10, DOCK5, DOCK7, DRD1, DRD2, DSCAM, DSG2, DSP, E2F7, EBAG9, ECT2, EDF1, EEF1A1,
EFNB2, EGFR, EGR1, EIF1, EIF4EBP1, EIF4EBP2, EIF4G1, EMD, ENAH, ENG, EPAS1, EPB41L2, EPHA2, EPS8, EPS8L1, EPS8L2, ERBB2, ERBB4, ERBIN, ERCC5, ESYT1, EVA1B, EVI2A, EZR, FAM117A,
FAM162A, FAM171A1, FAM174C, FAM53B, FBXO38, FCER1G, FCGR2A, FHL1, FLII, FLNA, FMNL2, FMOD, FNBP1L, FRMD4B, FRY, FUBP3, FUS, FYN, GAB1, GABBR1, GAPDH, GARRE1, GCLM, GDI2, GDPD3,
GIMAP1-GIMAP5, GIT1, GJA1, GLCCI1, GLI2, GNB1, GNB2, GNMT, GOLPH3, GPATCH2L, GPATCH8, GPI, GPRC5A, GPRC5C, GSR, GTSE1, H2BC10, H2BC12, H2BC12L, H2BC13, H2BC14, H2BC15, H2BC18, H2BC21, H2BC4,
H2BC5, H2BC6, H2BC7, H2BC8, H2BC9, HASPIN, HAUS8, HCN1, HDAC4, HDAC7, HECTD1, HIF1A, HMGCS1, HNF4A, HNRNPA1, HNRNPA1L2, HNRNPA2B1, HNRNPA3, HNRNPC, HNRNPCL1, HNRNPCL3, HNRNPCL4, HNRNPL, HNRNPR, HNRNPU,
HNRNPUL1, HNRNPUL2, HOMER3, HRAS, HS6ST2, HSF4, HSP90AA1, HSPA1A, HSPA5, HSPA6, HSPA9, HSPB1, HUWE1, HYCC2, IDH1, IDH2, IGF1R, INCENP, INSR, IQGAP1, IRAK4, ITCH, ITGAV, ITGB1, ITGB2,
ITGB4, ITGB7, ITK, JAML, JUP, KCNA5, KCNAB2, KCNQ1, KHDRBS1, KHSRP, KIAA1217, KIF14, KIF23, KIRREL1, KIZ, KLF10, KLF12, KPNA2, KRIT1, KRT18, LARP1, LARP4, LARP7, LATS1, LATS2,
LDHA, LGALS4, LIMCH1, LIMS1, LPAR1, LPAR2, LPP, LRBA, LRCH1, LRCH2, LRP2, LSM3, MAD1L1, MADD, MAP1A, MAP1B, MAP3K15, MAP3K20, MAP3K21, MAP3K5, MAP3K6, MAP3K7, MAP4K2, MAP4K3, MAP7D1,
MAPRE2, MARK1, MARK2, MARK3, MASTL, MATR3, MB, MBP, MCM10, MCM3, MCTS1, MDM4, MECP2, MELK, MET, MICAL1, MICALL2, MINK1, MIS18BP1, MOB1A, MOB1B, MOSPD2, MPLKIP, MPND, MSN,
MTMR10, MTMR3, MTOR, MTSS2, MUC1, MYCBP2, MYCT1, MYG1, MYH1, MYH2, MYH3, MYH4, MYH7, MYH8, MYO1E, MYO3A, MYO7B, MYOM1, MYOM2, NABP2, NANOG, NAP1L1, NCAPH2, NCF1, NCOA3,
NCOR1, NDN, NEB, NECTIN1, NECTIN4, NEDD1, NEK9, NEMF, NEMP1, NEO1, NES, NF1, NFKB2, NHSL3, NIPBL, NONO, NPAT, NPR1, NR0B2, NR1I2, NR3C1, NRAS, NSMCE4A, NUCB1, NUCB2,
NUFIP2, NUP210L, NUP98, OBI1, OCLN, OSMR, P2RX1, P2RY14, PABPC1, PACSIN2, PAK2, PAK6, PALM2AKAP2, PARN, PARVA, PARVB, PCBP1, PCNT, PDCL, PDLIM5, PEAR1, PECAM1, PELI1, PFKFB2, PFN1,
PGAM2, PGK1, PGK2, PHACTR4, PHAX, PHF14, PHF21A, PHF6, PI4KA, PIKFYVE, PIP4K2A, PKP1, PKP2, PKP3, PLCG2, PLEKHA5, PLEKHA7, PLK4, PLPP1, PLPP2, PNP, POF1B, POLDIP2, POLR2E, POTEE,
POTEF, POTEI, POTEJ, PPA1, PPFIA1, PPFIBP1, PPIA, PPIP5K1, PPIP5K2, PPL, PPP1R12A, PPP1R13L, PPP2R5C, PPP2R5D, PPP6R1, PPP6R2, PRAG1, PRC1, PRICKLE1, PRKCD, PRKCG, PRKCI, PRKCSH, PRKCZ, PRKD1,
PRKDC, PRLR, PRMT5, PRPF31, PRR5L, PRRC2B, PRRC2C, PSEN1, PSMD1, PTEN, PTK2, PTP4A1, PTP4A2, PTPN12, PTPN3, PTPRD, PTPRF, PTPRJ, PTPRK, PTPRU, PUM1, PURA, PUS7, RAB10, RAB1A,
RAB1B, RAB23, RAB30, RAB35, RAB3A, RAB3B, RAB3C, RAB3D, RAB7A, RAB8A, RAB8B, RABEPK, RACGAP1, RACK1, RAF1, RAI14, RANBP1, RANBP2, RAPH1, RASA1, RASA3, RASSF2, RB1CC1, RBBP8, RBM15B,
RBM8A, RBPJ, RDX, RELL1, RELT, REPS1, RFC1, RFX7, RHBDD1, RHO, RICTOR, RIF1, RIN3, RNF213, ROCK2, RPL34, RPL4, RPS27A, RPS6KA4, RPS6KC1, RPTOR, RRBP1, RRP15, RUBCN, RUVBL1,
SACK1B, SACK1F, SAFB, SAFB2, SAP130, SATB1, SCAF11, SCAMP2, SCAMP4, SCML2, SCN11A, SCN7A, SCRIB, SCYL1, SDCBP, SEC16A, SELPLG, SENP3, SERPINE1, SGCA, SGK2, SH2D3A, SH2D4B, SHB, SHOC2,
SHROOM3, SIK1, SIK2, SIK3, SIPA1L2, SKAP2, SLAMF6, SLC12A1, SLC12A2, SLC12A3, SLC12A4, SLC12A5, SLC12A6, SLC12A7, SLC20A1, SLC20A2, SLC30A1, SLC31A1, SLC35A5, SLC39A10, SLC4A1, SLC4A1AP, SLC6A3, SLC6A4, SLC7A5,
SLC9A1, SLK, SLMAP, SLTM, SMAD4, SMCR8, SNAP23, SNRK, SNRPC, SON, SORBS2, SORBS3, SPAG5, SPAG9, SPANXN2, SPATS2, SPEN, SPIRE1, SPP1, SQSTM1, SRC, SRFBP1, SRRM2, SRSF2, SRSF8,
SSH2, SSR1, SSTR2, STAG1, STAG2, STARD10, STAT1, STAT2, STATH, STK10, STK11, STK16, STK26, STK38, STK38L, STOX1, STRN, STRN3, STX4, STXBP4, SUCLG1, SUPT5H, SYBU, SYK, SYNJ1,
SYNM, SYNRG, SYT7, TACC3, TAF1, TAF1L, TANC1, TANC2, TAOK1, TAOK2, TBC1D10C, TBC1D2B, TBL1X, TCF12, TCF20, TCOF1, TDP1, TEC, TENT2, TENT5D, TERF1, TGFBR1, TGM1, TGS1, THSD1,
TIMELESS, TJP1, TJP3, TLN1, TLX1, TMEM123, TMEM169, TMEM209, TNIK, TNKS, TNPO1, TNS1, TNS2, TOMM22, TOP2B, TP53, TP53BP1, TPI1, TPMT, TPR, TPX2, TREML1, TRIM24, TRIOBP, TRIP12,
TRPV4, TRPV5, TSC2, TTI2, TTN, TUBA1A, TUBA1B, TUBA1C, TUBA3C, TUBA3D, TUBA3E, TUBB, TUFM, TYR, UBA52, UBAP1, UBAP2, UBAP2L, UBB, UBC, UBR5, UNC45A, UNG, USP20, USP24,
USP28, USP34, USP43, VANGL1, VCAN, VCL, VDAC1, VDAC2, VDAC3, VHL, VIM, VIPR1, VTN, WAC, WASHC2A, WASHC2C, WIPF2, WWC3, XIRP2, YES1, ZAP70, ZBTB48, ZC3H13, ZC3H14, ZDHHC8,
ZEB1, ZFHX2, ZFHX3, ZFHX4, ZMYM3, ZMYND8, ZNF551, ZNF592, ZNF687, ZNHIT1, ZNRF2
